Organism: Mus musculus
Source: Alliance of Genome Resources curated wild-type expression (part 1 of 2)
Aspect: anatomical structure

Genes expressed here (650):
- S100a10: (TS23, RNA in situ) PMID:21267068
- Mak16: (TS23, RNA in situ) PMID:21267068
- Fdft1: (TS23, RNA in situ) PMID:21267068
- Nts: (TS23, RNA in situ) PMID:21267068
- Mib1 (MIB E3 ubiquitin protein ligase 1): (TS23, RNA in situ) PMID:21267068
- Gria2: (TS23, RNA in situ) PMID:21267068
- Zfp184: (TS23, RNA in situ) PMID:21267068
- Zfp599: (TS23, RNA in situ) PMID:21267068
- Uqcrh: (TS23, RNA in situ) PMID:21267068
- Cenpo: (TS23, RNA in situ) PMID:21267068
- Shh: (TS21, RNA in situ) PMID:10704389; (TS21, RNA in situ) PMID:34796774; 7 more
- Bdh1: (TS23, RNA in situ) PMID:21267068
- Pald1: (TS23, RNA in situ) PMID:21267068
- Cxadr (coxsackie virus and adenovirus receptor): (TS23, RNA in situ) PMID:21267068
- Exo1: (TS23, RNA in situ) PMID:21267068
- Idi1: (TS23, RNA in situ) PMID:21267068
- Prss12 (serine protease 12 neurotrypsin (motopsin)): (TS23, RNA in situ) PMID:21267068
- Diaph3: (TS23, RNA in situ) PMID:21267068
- Slc6a6: (TS23, RNA in situ) PMID:21267068
- Col13a1: (TS23, RNA in situ) PMID:21267068
- Hmox2: (TS23, RNA in situ) PMID:21267068
- Casz1: (TS23, RNA in situ) PMID:21267068
- Cxxc4 (CXXC finger 4): (TS23, RNA in situ) PMID:21267068
- Smurf1: (TS23, RNA in situ) PMID:21267068
- Tspan6: (TS23, RNA in situ) PMID:21267068
- Hspg2: (TS21, immunohistochemistry) PMID:30089653; (TS22, immunohistochemistry) PMID:30089653; 1 more
- Dmp1: (TS26, RT-PCR) PMID:39508796
- 2900026A02Rik: (TS23, RNA in situ) PMID:21267068
- Ier5l: (TS23, RNA in situ) PMID:21267068
- Pdk1: (TS23, RNA in situ) PMID:21267068
- Dsg2: (TS23, RNA in situ) PMID:21267068
- Ets1: (TS24, RNA in situ) PMID:33460639
- Lhx6: (TS27, RNA in situ) PMID:10393337
- Epcam: (TS23, RNA in situ) PMID:21267068
- Hs6st1: (TS23, RNA in situ) PMID:21267068
- Ntn3: (TS22, RNA in situ) PMID:15604101
- Zfp703: (TS23, RNA in situ) PMID:21267068
- Pam: (TS23, RNA in situ) PMID:21267068
- Irx1: (TS22, RNA in situ) PMID:11714685; (TS23, RNA in situ) PMID:21267068; 2 more
- Ppp3cc: (TS27, RNA in situ) PMID:22984995
- Dis3l2: (TS23, RNA in situ) PMID:21267068
- Pard6g (par-6 family cell polarity regulator gamma): (TS23, RNA in situ) PMID:21267068
- Aldoart2: (TS23, RNA in situ) PMID:21267068
- Pdcd7: (TS23, RNA in situ) PMID:21267068
- Ctnnb1: (TS22, immunohistochemistry) PMID:14997319
- Os9 (amplified in osteosarcoma): (TS23, RNA in situ) PMID:21267068
- Map4k4: (TS23, RNA in situ) PMID:21267068
- Adamtsl3: (TS22, RT-PCR) PMID:23531410
- Por: (TS23, RNA in situ) PMID:21267068
- Cbx1: (TS23, RNA in situ) PMID:21267068
- Irs2: (TS23, RNA in situ) PMID:21267068
- Tgif2: (TS23, RNA in situ) PMID:21267068
- Bmi1: (TS23, RNA in situ) PMID:21267068
- Capg (capping actin protein, gelsolin like): (TS23, RNA in situ) PMID:21267068
- Rela: (TS23, RNA in situ) PMID:21267068
- Plekha7: (TS23, RNA in situ) PMID:21267068
- Krt5: (TS23, RNA in situ) PMID:21267068
- Spock1: (TS23, RNA in situ) PMID:21267068
- Irx2: (TS23, RNA in situ) PMID:21267068; (TS21, RNA in situ) PMID:11520674
- Rarb: (TS23, RNA in situ) PMID:21267068
- Cachd1: (TS23, RNA in situ) PMID:21267068
- Aatf: (TS23, RNA in situ) PMID:21267068
- Trib1: (TS23, RNA in situ) PMID:21267068
- Mapk13: (TS23, RNA in situ) PMID:21267068
- Usf1: (TS23, RNA in situ) PMID:21267068
- D430041D05Rik: (TS24, RNA in situ) PMID:10568747
- Kif2c: (TS23, RNA in situ) PMID:21267068
- Dkk2: (TS22, RT-PCR) PMID:35114852
- Noc4l: (TS23, RNA in situ) PMID:21267068
- Tiam1: (TS23, RNA in situ) PMID:21267068
- Ccz1: (TS23, RNA in situ) PMID:21267068
- Fgg: (TS23, RNA in situ) PMID:21267068
- Btf3: (TS23, RNA in situ) PMID:21267068
- Nfkbia: (TS23, RNA in situ) PMID:21267068
- Fastkd5: (TS23, RNA in situ) PMID:21267068
- Nectin1: (TS27, RNA in situ) PMID:21038445; (TS21, RNA in situ) PMID:21038445
- Hip1r: (TS25, RNA in situ) PMID:24712472; (TS23, immunohistochemistry) PMID:24712472; 1 more
- Ppp2r1b: (TS23, RNA in situ) PMID:21267068
- Prkcq (protein kinase C, theta): (TS22, RT-PCR) PMID:23531410
- Dtx2: (TS23, RNA in situ) PMID:21267068
- Cdkn1a: (TS21, immunohistochemistry) PMID:30089653; (TS22, immunohistochemistry) PMID:30089653; 1 more
- Ezr: (TS23, RNA in situ) PMID:21267068
- Tmed3: (TS23, RNA in situ) PMID:21267068
- Tgfb1: (TS23, RNA in situ) PMID:21267068
- Tnfrsf12a: (TS23, RNA in situ) PMID:21267068
- Ephb6: (TS23, RNA in situ) PMID:21267068
- Csrp1: (TS23, RNA in situ) PMID:21267068
- Pappa2 (pappalysin 2): (TS23, RNA in situ) PMID:21267068
- Gbp10 (guanylate-binding protein 10): (TS23, RNA in situ) PMID:21267068
- Rcc2: (TS23, RNA in situ) PMID:21267068
- Krt19: (TS23, RNA in situ) PMID:21267068
- Wnt10a (WNT family member 10A): (TS26, RNA in situ) PMID:38274045; (TS27, RNA in situ) PMID:38274045; 4 more
- Dlx3: (TS23, RNA in situ) PMID:21267068
- Sostdc1: (TS22, RT-PCR) PMID:35114852
- Nupr1: (TS23, RNA in situ) PMID:21267068
- Prkd3: (TS22, immunohistochemistry) PMID:18439271
- Runx1: (TS23, RNA in situ) PMID:21267068
- Chaf1b: (TS23, RNA in situ) PMID:21267068
- Snx5: (TS23, RNA in situ) PMID:21267068
- Foxf1: (TS23, RNA in situ) PMID:21267068
- Nop2: (TS23, RNA in situ) PMID:21267068
- Thbd: (TS23, RNA in situ) PMID:21267068
- Crabp2: (TS23, RNA in situ) PMID:21267068
- Slc38a7: (TS23, RNA in situ) PMID:21267068
- Arid1a: (TS23, RNA in situ) PMID:21267068
- Flnb: (TS23, RNA in situ) PMID:21267068
- Smc2: (TS23, RNA in situ) PMID:21267068
- Tspan4 (tetraspanin 4): (TS23, RNA in situ) PMID:21267068
- Tex19.1: (TS23, RNA in situ) PMID:21267068
- Zfp7: (TS23, RNA in situ) PMID:21267068
- Rrm1: (TS23, RNA in situ) PMID:21267068
- Creld2: (TS23, RNA in situ) PMID:21267068
- Slc2a13: (TS23, RNA in situ) PMID:21267068
- Nacc2: (TS23, RNA in situ) PMID:21267068
- Bub1b: (TS23, RNA in situ) PMID:21267068
- Fras1: (TS23, RNA in situ) PMID:21267068
- Opa3: (TS26, RNA in situ) PMID:27106103; (TS22, RNA in situ) PMID:27106103
- Alx1: (TS22, RT-PCR) PMID:23531410
- Tubg2: (TS23, RNA in situ) PMID:21267068
- Nr2f2: (TS23, RNA in situ) PMID:21267068
- Notch1: (TS23, RNA in situ) PMID:21267068
- Ppm1j: (TS23, RNA in situ) PMID:21267068
- Nipsnap1: (TS23, RNA in situ) PMID:21267068
- Ssr4: (TS23, RNA in situ) PMID:21267068
- Tbx1: (TS22, knock-in reporter) PMID:20816801; (TS24, knock-in reporter) PMID:20816801; 1 more
- Limk2: (TS23, RNA in situ) PMID:21267068
- Emp2: (TS23, RNA in situ) PMID:21267068
- Cdh3 (cadherin 3): (TS22, immunohistochemistry) PMID:14997319
- Slk: (TS23, RNA in situ) PMID:21267068
- Slc26a2: (TS26, RT-PCR) PMID:39508796
- Mcm8 (minichromosome maintenance 8 homologous recombination repair factor): (TS23, RNA in situ) PMID:21267068
- Lsr: (TS23, RNA in situ) PMID:21267068
- Olfml3: (TS23, RNA in situ) PMID:21267068
- Arhgdig: (TS23, RNA in situ) PMID:21267068
- Pak1: (TS23, RNA in situ) PMID:21267068
- Serp1: (TS23, RNA in situ) PMID:21267068
- Igsf9: (TS23, RNA in situ) PMID:21267068
- Tacstd2: (TS23, RNA in situ) PMID:21267068
- Hras: (TS23, RNA in situ) PMID:21267068
- Lyar: (TS23, RNA in situ) PMID:21267068
- Sec16b: (TS23, RNA in situ) PMID:21267068
- Kremen2: (TS23, RNA in situ) PMID:21267068
- Tfip11: (TS23, RNA in situ) PMID:21267068
- Pcmtd1: (TS23, RNA in situ) PMID:21267068
- Synpo: (TS23, RNA in situ) PMID:21267068
- Isg20l2: (TS23, RNA in situ) PMID:21267068
- Mtmr7: (TS23, RNA in situ) PMID:21267068
- Peli1: (TS23, RNA in situ) PMID:21267068
- Psmc3ip: (TS23, RNA in situ) PMID:21267068
- Tgif1: (TS23, RNA in situ) PMID:8901052
- Timm8b: (TS23, RNA in situ) PMID:21267068
- Bambi: (TS23, RNA in situ) PMID:21267068
- Slc16a1 (solute carrier family 16 (monocarboxylic acid transporters), member 1): (TS23, RNA in situ) PMID:21267068
- Scube3: (TS21, knock-in reporter) PMID:20957652
- Nell2 (NEL-like 2): (TS23, RNA in situ) PMID:21267068
- Sh2b3: (TS23, RNA in situ) PMID:21267068
- Tafa4 (TAFA chemokine like family member 4): (TS23, RNA in situ) PMID:21267068
- Gdpd1: (TS23, RNA in situ) PMID:21267068
- Myh14 (myosin, heavy polypeptide 14): (TS23, RNA in situ) PMID:21267068
- Nbl1: (TS23, RNA in situ) PMID:21267068
- Ptch1 (patched 1): (TS22, RNA in situ) PMID:9655803; (TS22, RNA in situ) PMID:34796774; 5 more
- Gria4: (TS23, RNA in situ) PMID:21267068
- Suclg2: (TS23, RNA in situ) PMID:21267068
- Hdgf: (TS23, RNA in situ) PMID:21267068
- Gbp6: (TS23, RNA in situ) PMID:21267068
- Bmp2: (TS22, RNA in situ) PMID:30980961; (TS27, RNA in situ) PMID:30980961; 3 more
- Rmp64: (TS23, RNA in situ) PMID:21267068
- Trip13: (TS23, RNA in situ) PMID:21267068
- Esrp2: (TS23, RNA in situ) PMID:21267068
- 4930555G01Rik (RIKEN cDNA 4930555G01 gene): (TS23, RNA in situ) PMID:21267068
- Lamb1: (TS23, RNA in situ) PMID:21267068
- Ndufs1: (TS23, RNA in situ) PMID:21267068
- Enpp2: (TS23, RNA in situ) PMID:21267068
- Ncor2: (TS23, RNA in situ) PMID:21267068
- Mrps27: (TS23, RNA in situ) PMID:21267068
- Nectin3: (TS21, RNA in situ) PMID:21038445; (TS28, RNA in situ) PMID:21038445; 1 more
- BC016548: (TS23, RNA in situ) PMID:21267068
- Schip1: (TS23, RNA in situ) PMID:21267068
- 4931406H21Rik: (TS23, RNA in situ) PMID:21267068
- Wscd1: (TS23, RNA in situ) PMID:21267068
- Wdr43: (TS23, RNA in situ) PMID:21267068
- Zbtb7b: (TS23, RNA in situ) PMID:21267068
- Trmt10c: (TS23, RNA in situ) PMID:21267068
- Zdhhc13: (TS23, RNA in situ) PMID:21267068
- Dhx9: (TS23, RNA in situ) PMID:21267068
- Pitx2: (TS23, RNA in situ) PMID:21267068
- Ddhd1: (TS23, RNA in situ) PMID:21267068
- Fam167a: (TS23, RNA in situ) PMID:21267068
- Amd1: (TS23, RNA in situ) PMID:21267068
- Hsd3b7: (TS23, RNA in situ) PMID:21267068
- Mafg: (TS23, RNA in situ) PMID:21267068
- Bub1: (TS23, RNA in situ) PMID:21267068
- Bcor: (TS23, RNA in situ) PMID:21267068
- Edar: (TS23, RNA in situ) PMID:21267068
- Krt12: (TS23, RNA in situ) PMID:21267068
- Pcolce2: (TS23, RNA in situ) PMID:21267068
- Gad1: (TS23, RNA in situ) PMID:21267068
- Etv6: (TS23, RNA in situ) PMID:21267068
- Fasn: (TS23, RNA in situ) PMID:21267068
- Dmd (dystrophin, muscular dystrophy): (TS23, RNA in situ) PMID:21267068
- Slc2a1: (TS23, RNA in situ) PMID:21267068
- Trp73: (TS23, RNA in situ) PMID:21267068
- Fst: (TS23, RNA in situ) PMID:21267068
- Il16: (TS23, RNA in situ) PMID:21267068
- Adgra3: (TS23, RNA in situ) PMID:21267068
- Wnt11: (TS22, RT-PCR) PMID:23531410
- Scarb1: (TS23, RNA in situ) PMID:21267068
- Pds5a: (TS23, RNA in situ) PMID:21267068
- Krt16 (keratin 16): (TS23, RNA in situ) PMID:21267068
- Itga8: (TS22, RT-PCR) PMID:23531410
- Slc1a5 (solute carrier family 1 (neutral amino acid transporter), member 5): (TS23, RNA in situ) PMID:21267068
- Slc3a2: (TS23, RNA in situ) PMID:21267068
- Neo1: (TS26, RNA in situ) PMID:9441666
- Rrs1: (TS23, RNA in situ) PMID:21267068
- Uqcr10: (TS23, RNA in situ) PMID:21267068
- B4galnt1: (TS23, RNA in situ) PMID:21267068
- Prnp (prion protein): (TS26, immunohistochemistry) PMID:21083616
- Msx2: (TS23, RNA in situ) PMID:21267068
- Flrt3 (fibronectin leucine rich transmembrane protein 3): (TS23, RNA in situ) PMID:21267068
- Stk40: (TS23, RNA in situ) PMID:21267068
- Col18a1: (TS23, RNA in situ) PMID:21267068
- Cd164: (TS23, RNA in situ) PMID:21267068
- Synj2: (TS23, RNA in situ) PMID:21267068
- Parm1: (TS23, RNA in situ) PMID:21267068
- Pitx1: (TS23, RNA in situ) PMID:21267068
- Ago1: (TS23, RNA in situ) PMID:21267068
- Sox4: (TS23, RNA in situ) PMID:21267068
- C1qbp: (TS23, RNA in situ) PMID:21267068
- Tes: (TS23, RNA in situ) PMID:21267068
- Cdh2: (TS23, RNA in situ) PMID:21267068
- Gnl3: (TS23, RNA in situ) PMID:21267068
- Lama5: (TS23, RNA in situ) PMID:21267068
- Apex1: (TS23, RNA in situ) PMID:21267068
- Fdps: (TS23, RNA in situ) PMID:21267068
- Card10: (TS23, RNA in situ) PMID:21267068
- Dst: (TS23, RNA in situ) PMID:21267068
- Ccn2: (TS23, RNA in situ) PMID:21267068; (TS25, RNA in situ) PMID:15981023
- Inip: (TS23, RNA in situ) PMID:21267068
- Kcnj14: (TS23, RNA in situ) PMID:21267068
- Gdnf: (TS22, RNA in situ) PMID:15604101
- Ppip5k2: (TS23, RNA in situ) PMID:21267068
- C1qtnf1: (TS23, RNA in situ) PMID:21267068
- Plxnb2: (TS23, RNA in situ) PMID:21267068
- Glb1l2: (TS23, RNA in situ) PMID:21267068
- Ung: (TS23, RNA in situ) PMID:21267068
- Mtcl1: (TS23, RNA in situ) PMID:21267068
- Pxylp1: (TS23, RNA in situ) PMID:21267068
- Ciapin1: (TS23, RNA in situ) PMID:21267068
- Saraf: (TS23, RNA in situ) PMID:21267068
- Efnb1: (TS23, RNA in situ) PMID:21267068
- Ssr1: (TS23, RNA in situ) PMID:21267068
- Stx18 (syntaxin 18): (TS23, RNA in situ) PMID:21267068
- Nkx2-3: (TS24, immunohistochemistry) PMID:30089653; (TS22, immunohistochemistry) PMID:30089653; 1 more
- Shmt1: (TS23, RNA in situ) PMID:21267068
- Pdxk: (TS23, RNA in situ) PMID:21267068
- Arnt: (TS27, RNA in situ) PMID:12502753
- Ca2: (TS23, RNA in situ) PMID:21267068
- Rem1 (rad and gem related GTP binding protein 1): (TS23, RNA in situ) PMID:21267068
- Fgf4: (TS22, RNA in situ) PMID:34796774
- Strap (serine/threonine kinase receptor associated protein): (TS23, RNA in situ) PMID:21267068
- Fkbp7 (FK506 binding protein 7): (TS23, RNA in situ) PMID:21267068
- Pabpc6 (poly(A) binding protein, cytoplasmic 6): (TS23, RNA in situ) PMID:21267068
- Vav3: (TS23, RNA in situ) PMID:21267068
- Prrx2: (TS21, RNA in situ) PMID:9403116; (TS23, RNA in situ) PMID:21267068
- Cxcl5: (TS23, RNA in situ) PMID:21267068
- Eloc: (TS23, RNA in situ) PMID:21267068
- Gas1: (TS23, RNA in situ) PMID:34796774; (TS21, RNA in situ) PMID:34796774; 1 more
- Timm23: (TS23, RNA in situ) PMID:21267068
- Itgb4: (TS23, RNA in situ) PMID:21267068
- Cdon: (TS22, RNA in situ) PMID:34796774; (TS21, RNA in situ) PMID:34796774; 1 more
- Boc (BOC cell adhesion associated, oncogene regulated): (TS23, RNA in situ) PMID:34796774; (TS21, RNA in situ) PMID:34796774; 1 more
- Fabp5: (TS23, RNA in situ) PMID:21267068
- Epha7: (TS23, RNA in situ) PMID:21267068
- Prr15 (proline rich 15): (TS23, RNA in situ) PMID:21267068
- Phf14: (TS23, RNA in situ) PMID:21267068
- Map3k1: (TS23, RNA in situ) PMID:21267068
- Nudt11: (TS23, RNA in situ) PMID:21267068
- Tbc1d8: (TS23, RNA in situ) PMID:21267068
- Grb7: (TS23, RNA in situ) PMID:21267068
- Large2: (TS23, RNA in situ) PMID:21267068
- Mob3b: (TS23, RNA in situ) PMID:21267068
- Pros1: (TS23, RNA in situ) PMID:21267068
- Acsl5: (TS23, RNA in situ) PMID:21267068
- Alpl: (TS23, RNA in situ) PMID:21267068
- Rgs5: (TS23, RNA in situ) PMID:21267068
- Nedd9: (TS23, RNA in situ) PMID:21267068
- Krt18: (TS23, RNA in situ) PMID:21267068
- Parp8 (poly (ADP-ribose) polymerase family, member 8): (TS23, RNA in situ) PMID:21267068
- Plch2: (TS23, RNA in situ) PMID:21267068
- Snx9: (TS23, RNA in situ) PMID:21267068
- Fads2b: (TS23, RNA in situ) PMID:21267068
- Slc25a46 (solute carrier family 25, member 46): (TS23, RNA in situ) PMID:21267068
- Cacybp: (TS23, RNA in situ) PMID:21267068
- Tcim: (TS23, RNA in situ) PMID:21267068
- Drosha: (TS23, RNA in situ) PMID:21267068
- Krt14: (TS23, RNA in situ) PMID:21267068
- Ext1: (TS23, RNA in situ) PMID:21267068
- Sox8: (TS23, RNA in situ) PMID:21267068
- Lims1: (TS23, RNA in situ) PMID:21267068
- Rnf43: (TS23, RNA in situ) PMID:21267068
- Med14 (mediator complex subunit 14): (TS23, RNA in situ) PMID:21267068
- Trim9: (TS23, RNA in situ) PMID:21267068
- Nip7 (NIP7, nucleolar pre-rRNA processing protein): (TS23, RNA in situ) PMID:21267068
- Dazap2: (TS23, RNA in situ) PMID:21267068
- Dtymk: (TS23, RNA in situ) PMID:21267068
- Epha3: (TS23, RNA in situ) PMID:21267068
- Cntn6: (TS23, RNA in situ) PMID:21267068
- Prr5l: (TS23, RNA in situ) PMID:21267068
- Irx5: (TS21, RNA in situ) PMID:11520674
- Fryl: (TS23, RNA in situ) PMID:21267068
- Lipg: (TS23, RNA in situ) PMID:21267068
- Spdl1: (TS23, RNA in situ) PMID:21267068
- Firre: (TS23, RNA in situ) PMID:21267068
- Trp63: (TS23, RNA in situ) PMID:21267068
- Mllt3: (TS23, RNA in situ) PMID:21267068
- Cadm1 (cell adhesion molecule 1): (TS23, RNA in situ) PMID:21267068
- Gtf3c2: (TS23, RNA in situ) PMID:21267068
- Slc66a3: (TS23, RNA in situ) PMID:21267068
- Pfkl: (TS23, RNA in situ) PMID:21267068
- Nav2: (TS23, RNA in situ) PMID:21267068
- Myo18a: (TS23, RNA in situ) PMID:21267068
- Lpin1 (lipin 1): (TS23, RNA in situ) PMID:21267068
- Vdr: (TS28, RNA in situ) PMID:42261672; (TS27, RNA in situ) PMID:42261672; 1 more
- Mgst3: (TS23, RNA in situ) PMID:21267068
- Nceh1: (TS23, RNA in situ) PMID:21267068

Structure: upper jaw molar
Identifier: EMAPA:17942
Parent terms: is a molar; part of upper jaw tooth
Child terms with annotated genes: upper jaw molar epithelium (51); upper jaw molar mesenchyme (44)
